Organism: Rattus norvegicus
Source: Rat Genome Database, Mammalian Phenotype annotations

Genes whose perturbation gives this phenotype (3):
- Cyp27b1 (cytochrome P450, family 27, subfamily b, polypeptide 1): PMID:32231239
- Gla (galactosidase, alpha): PMID:29979634
- Atm (ATM serine/threonine kinase): PMID:27895165

Further genes annotated to more specific terms (36):
- Ccdc39 (coiled-coil domain 39 molecular ruler complex subunit)
- Msh6 (mutS homolog 6)
- Wwox (WW domain-containing oxidoreductase)
- Lepr (leptin receptor)
- Dmd (dystrophin)
- Ngly1 (N-glycanase 1)
- Fah (fumarylacetoacetate hydrolase)
- Isca1 (iron-sulfur cluster assembly 1)
- Gnal (G protein subunit alpha L)
- Lamp2 (lysosome associated membrane protein 2)
- Ccdc85c (coiled-coil domain containing 85C)
- Cplx1 (complexin 1)
- Ednrb (endothelin receptor type B)
- Plp1 (proteolipid protein 1)
- Cftr (CF transmembrane conductance regulator)
- Tp53 (tumor protein p53)
- Brca2 (BRCA2, DNA repair associated)
- Gad1 (glutamate decarboxylase 1)
- Lgi1 (leucine-rich, glioma inactivated 1)
- Ahr (aryl hydrocarbon receptor)
- Adamts13 (ADAM metallopeptidase with thrombospondin type 1 motif, 13)
- Adamts16 (ADAM metallopeptidase with thrombospondin type 1 motif, 16)
- Col4a5 (collagen type IV alpha 5 chain)
- Golgb1 (golgin B1)
- Col7a1 (collagen type VII alpha 1 chain)
- Mecp2 (methyl CpG binding protein 2)
- Depdc5 (DEP domain containing 5, GATOR1 subcomplex subunit)
- Fh (fumarate hydratase)
- Anks6 (ankyrin repeat and sterile alpha motif domain containing 6)
- Csf1r (colony stimulating factor 1 receptor)
- Zbtb16 (zinc finger and BTB domain containing 16)
- Flcn (folliculin)
- Bace1 (beta-secretase 1)
- Tph2 (tryptophan hydroxylase 2)
- Tsc2 (TSC complex subunit 2)
- Apc (APC regulator of WNT signaling pathway)

Phenotype: abnormal survival
deviation from the expected viability or life span of an organism
Identifier: MP:0010769
Synonyms: lethality
Parent terms: is a mortality/aging
Child terms with annotated genes: extended life span (2); premature death (18); preweaning lethality (13); lethality, incomplete penetrance (4); moribund (1)
